Organism: Homo sapiens
Source: Harmonizome dataset GeneRIF Biological Term Annotations
Set type: biological term
Association: gene-biological term associations from literature-supported statements describing functions of genes
Measurement: association by literature curation

Genes (8):
HDAC8 NIPBL PDS5B RAD21 MYC SMC3 SMC1A TNKS

Set: cornelia
